Organism: Xenopus tropicalis
Source: Gene Ontology annotations
Aspect: molecular function
Evidence codes: IBA biological aspect of ancestor

Genes annotated directly (2):
- sirt6 (sirtuin 6): enables, IBA
- sirt1 (sirtuin 1): enables, IBA

GO term: histone H3K9 deacetylase activity, NAD-dependent
Catalysis of the reaction: histone H3 N6-acetyl-L-lysine (position 9) + NAD+ + H2O = histone H3 L-lysine (position 9) + 2''-O-acetyl-ADP-D-ribose + nicotinamide. This reaction transfers an acetyl group attached to a lysine residue in H3K9 to NAD, producing nicotinamide.
Identifier: GO:0046969
Synonyms: NAD-dependent H3-K9 histone deacetylase activity; NAD-dependent histone deacetylase activity (H3-K9 specific); NAD-dependent histone H3K9 deacetylase activity
Parent terms: is a histone deacetylase activity, NAD-dependent; is a histone H3K deacetylase activity
